# Homology Directed Repair

Organism: Homo sapiens
Source: Harmonizome dataset Reactome Pathways 2024
Set type: pathway
Association: protein-pathway associations from curated pathways
Measurement: association by literature curation

Genes (122):
- EXO1 (exonuclease 1)
- UBA52 (ubiquitin A-52 residue ribosomal protein fusion product 1)
- NBN (nibrin)
- WRN (WRN RecQ like helicase)
- H2BC15 (H2B clustered histone 15)
- MUS81 (MUS81 structure-specific endonuclease subunit)
- BLM (BLM RecQ like helicase)
- H2BC4 (H2B clustered histone 4)
- RAD9A (RAD9 checkpoint clamp component A)
- TOPBP1 (DNA topoisomerase II binding protein 1)
- ERCC1 (ERCC excision repair 1, endonuclease non-catalytic subunit)
- H2BC12L (H2B clustered histone 12 like)
- FIGNL1 (fidgetin like 1)
- BABAM1 (BRISC and BRCA1 A complex member 1)
- POLE3 (DNA polymerase epsilon 3, accessory subunit)
- LIG3 (DNA ligase 3)
- BRCC3 (BRCA1/BRCA2-containing complex subunit 3)
- SLX4 (SLX4 structure-specific endonuclease subunit)
- KAT5 (lysine acetyltransferase 5)
- PARP2 (poly(ADP-ribose) polymerase 2)
- ERCC4 (ERCC excision repair 4, endonuclease catalytic subunit)
- TIMELESS (timeless circadian regulator)
- RHNO1 (RAD9-HUS1-RAD1 interacting nuclear orphan 1)
- FEN1 (flap structure-specific endonuclease 1)
- CDK2 (cyclin dependent kinase 2)
- SUMO2 (small ubiquitin like modifier 2)
- POLD1 (DNA polymerase delta 1, catalytic subunit)
- H2BC12 (H2B clustered histone 12)
- RPA3 (replication protein A3)
- POLH (DNA polymerase eta)
- POLD3 (DNA polymerase delta 3, accessory subunit)
- H3-4 (H3.4 histone, cluster member)
- EME1 (essential meiotic structure-specific endonuclease 1)
- UIMC1 (ubiquitin interaction motif containing 1)
- MDC1 (mediator of DNA damage checkpoint 1)
- H2BC14 (H2B clustered histone 14)
- H2BC17 (H2B clustered histone 17)
- UBE2I (ubiquitin conjugating enzyme E2 I)
- POLE (DNA polymerase epsilon, catalytic subunit)
- SPIDR (scaffold protein involved in DNA repair)
- PALB2 (partner and localizer of BRCA2)
- POLD2 (DNA polymerase delta 2, accessory subunit)
- ABL1 (ABL proto-oncogene 1, non-receptor tyrosine kinase)
- RAD52 (RAD52 DNA repair protein)
- RAD51C (RAD51 paralog C)
- XRCC2 (X-ray repair cross complementing 2)
- RAD51B (RAD51 paralog B)
- ATM (ATM serine/threonine kinase)
- HUS1 (HUS1 checkpoint clamp component)
- RAD51AP1 (RAD51 associated protein 1)
- GEN1 (GEN1 structure-specific endonuclease)
- ATR (ATR checkpoint kinase)
- SIRT6 (sirtuin 6)
- ABRAXAS1 (abraxas 1, BRCA1 A complex subunit)
- POLE4 (DNA polymerase epsilon 4, accessory subunit)
- H2BC26 (H2B clustered histone 26)
- FIRRM (FIGNL1 interacting regulator of recombination and mitosis)
- UBE2V2 (ubiquitin conjugating enzyme E2 V2)
- H2BC13 (H2B clustered histone 13)
- CCNA1 (cyclin A1)
- BARD1 (BRCA1 associated RING domain 1)
- H2AX (H2A.X variant histone)
- SLX1A (structure-specific endonuclease subunit SLX1A)
- CLSPN (claspin)
- SEM1 (SEM1 26S proteasome subunit)
- RPA2 (replication protein A2)
- RAD51 (RAD51 recombinase)
- UBC (ubiquitin C)
- TP53BP1 (tumor protein p53 binding protein 1)
- CHEK1 (checkpoint kinase 1)
- RPS27A (ribosomal protein S27a)
- BRIP1 (BRCA1 interacting DNA helicase 1)
- RAD9B (RAD9 checkpoint clamp component B)
- EME2 (essential meiotic structure-specific endonuclease subunit 2)
- RAD51D (RAD51 paralog D)
- MRE11 (MRE11 double strand break repair nuclease)
- RFC5 (replication factor C subunit 5)
- NSD2 (nuclear receptor binding SET domain protein 2)
- H2BC9 (H2B clustered histone 9)
- RNF168 (ring finger protein 168)
- UBE2N (ubiquitin conjugating enzyme E2 N)
- POLD4 (DNA polymerase delta 4, accessory subunit)
- H2BC1 (H2B clustered histone 1)
- RFC4 (replication factor C subunit 4)
- CCNA2 (cyclin A2)
- BRCA1 (BRCA1 DNA repair associated)
- H2BC3 (H2B clustered histone 3)
- TOP3A (DNA topoisomerase III alpha)
- POLQ (DNA polymerase theta)
- XRCC1 (X-ray repair cross complementing 1)
- ATRIP (ATR interacting protein)
- RMI1 (RecQ mediated genome instability 1)
- RNF4 (ring finger protein 4)
- POLK (DNA polymerase kappa)
- RFC3 (replication factor C subunit 3)
- PIAS4 (protein inhibitor of activated STAT 4)
- RFC2 (replication factor C subunit 2)
- H2BC5 (H2B clustered histone 5)
- POLE2 (DNA polymerase epsilon 2, accessory subunit)
- RPA1 (replication protein A1)
- PCNA (proliferating cell nuclear antigen)
- H2BC21 (H2B clustered histone 21)
- PPP4R2 (protein phosphatase 4 regulatory subunit 2)
- UBB (ubiquitin B)
- RBBP8 (RB binding protein 8, endonuclease)
- RNF8 (ring finger protein 8)
- H2BC11 (H2B clustered histone 11)
- RMI2 (RecQ mediated genome instability 2)
- H4C1 (H4 clustered histone 1)
- BABAM2 (BRISC and BRCA1 A complex member 2)
- RAD17 (RAD17 checkpoint clamp loader component)
- RTEL1 (regulator of telomere elongation helicase 1)
- XRCC3 (X-ray repair cross complementing 3)
- BRCA2 (BRCA2 DNA repair associated)
- DNA2 (DNA replication helicase/nuclease 2)
- PARP1 (poly(ADP-ribose) polymerase 1)
- HERC2 (HECT and RLD domain containing E3 ubiquitin protein ligase 2)
- RAD50 (RAD50 double strand break repair protein)
- PPP4C (protein phosphatase 4 catalytic subunit)
- TIPIN (TIMELESS interacting protein)
- RFC1 (replication factor C subunit 1)
- RAD1 (RAD1 checkpoint DNA exonuclease)

Link: https://reactome.org/PathwayBrowser/#/R-HSA-5693538
